Organism: Homo sapiens
Source: ChEA3 tissue library, breast
Content: genes co-expressed with the factor in samples of this tissue

Co-expressed genes (300):
LAMTOR1, MEPCE, SWI5, UBL4A, TRAPPC1, CRYL1, HEXIM2, FBXW9, BEX3, GABARAPL2, GET1, PRUNE1, MED12L, PAIP2, ELOVL7, RHOF, NUTF2, CGRRF1, DCLRE1A, NT5M, PYM1, TXNL4B, RAB37, PRKAR1B, CYREN,
NT5C3A, RAB8A, XK, ZNF367, NRGN, GLYATL1P1, H3C10, KIF2A, RGS6, ACRBP, ALOX12, P2RY12, SETD9, PTP4A2P2, GNG11, RRM2P3, TSPAN33, SAXO6, LY6G6F, AGBL5, GFI1B, AL078584.1, CATSPER1, PPBPP2, RP11-578F21.9,
RP11-1180F24.1, PF4, FO538757.2, NDUFA6, RGS18, EFHC2, CLEC1B, SH3BGRL2, ARMC7, NFE2, H2AC6, CHMP6, H2BC9, NAT8B, DPCD, RGS10, OR2B6, CMTM5, SMIM5, SLFN14, CCT6A2P, DDX11L2, MDP1, CXCR2P1, MLH3,
CFAP161, AC007906.1, TRIM40, PIP4P2, TUBB1, TBPL1, TREML1, PTCRA, PIP4K2A, GNG8, ENKUR, RP3-370M22.8, MPIG6B, TNFSF4, GP1BA, PPBP, PGRMC1, MORC1, MIF4GD, LY6G6D, GATA1, MAP3K7CL, POLR2G, POLE3, RPA1,
DDX11L9, TM6SF1, ASS1P1, FAM81B, CCDC175, HBQ1, ARMCX6, VAMP7, NCBP2L, RUFY1, GRAP2, HEMGN, BEND2, TST, SCGB1C1, SPX, OST4, VEPH1, LYPLAL1, OR2B2, AC006116.27, ANKDD1B, ARPC1B, CMTM2, DDX11L10,
ARMC3, MIR1199, RP11-544M22.13, AC093616.4, DAMA-236L13.19, MAX, RP11-142C4.5, SMIM1, SNAPIN, FARS2, ZGLP1, GLYATL1P2, RAB33A, H4C10P, CETP, GNAZ, RAB4A, LSMEM1, XXBAC-BPG32J3.20, KIF28P, ACCSL, FRMD3, PTGES3L-AARSD1, SPANXN4, P2RX1,
ANKRD55, ZMYND12, DNM3, PXT1, GSTA6P, GON7, RAB11A, DAPP1, TMEM140, NPPA, TRBV28, SELP, EMC3, SCGB1C2, GTF3C6, GP9, CAVIN2, MPP1, VDAC3, CTD-3092A11.1, GRTP1, TMEM185A, VTI1B, H3P16, DCK,
CABP5, SNCA, OSTF1, GP6, ABHD16A, RP11-798K23.5, BIN2, ADIPOR1, MAD2L1BP, PPP1R2P1, VN1R110P, GMPR, TRPC2, ITGB3, E2F6P4, GUCY1B1, F13A1, NCOA4, GET3, MTRNR2L7, MFSD2B, HSDL1, NXT2, H4C9, CTD-3214H19.16,
SCFD2, TZMP1, PGBD4P1, H1-6, H2BC16P, PF4V1, ARMC8, FKBP1B, CKLF-CMTM1, SUCNR1, TAL1, PRIMPOL, PPP1CA, EIF1B, MCEMP1, COMMD7, ZDHHC4, SVBP, MPL, DAD1, SNN, RP5-1055C14.6, NDUFAF4, SMOX, BANK1,
RPL37AP1, PDE6H, PKHD1L1, RNF212B, ZNF438, LGALSL, RP11-142C4.4, TTC33, MICU1, PTGS1, NDUFAF3, AQP10, LIMS1, SNAP23, MARCHF2, RP11-578C11.2, USP10, ERLN, DAZAP2, MYL12A, MEIS1, HTATIP2, HGD, ZFAND1, TRBV7-5,
DMTN, H3P6, RP11-206L10.8, DERA, ZNF271P, RARRES2P4, CRBN, MAGOHB, SUMO3, TMSB15A, PCNP, TLK1, MTHFS, NIPSNAP3B, CALM3, TMEM106C, FAM32A, KIAA1586, OAZ1, NT5C3AP1, ARPC4, FTH1P11, RSPH14, PLEKHA8P1, GP5,
ACOT8, RP1-34B20.4, PNMA1, SUPT4H1, MCM2, PRKCQ, LY6G6E, AKIRIN2, AP000580.1, RP13-512J5.1, CD2BP2, SUSD1, MFAP3L, LSM1, CRYM, SMPD4P1, SLC35D3, CDK2, EGF, PMS2P4, XPNPEP1, PDCD10, HACD4, MRPS34, BLOC1S5

Transcription factor: THAP11 (THAP domain containing 11)
